Organism: Mus musculus
Source: Enrichr library Allen Brain Atlas
Set type: genes expressed above or below the brain average in a brain structure
Resource: http://www.brain-map.org/

Up-regulated or higher (301):
Zfp580 Dao Pim1 Mmp25 Creg1 Nobox Pon3 Gabra6 Fxn Rundc3b Tex13a Atp2a3 Atxn7l1 Grid2 Exph5 Stk32b Erc1 Max Als2 Rdh11 KIAA0247 Zfp687 Snai1 Lrrc18 C9ORF131
Plcb3 B3galnt2 Tpst2 Il2rb Prdm16 C3ORF58 Pspc1 Zic2 Nipal4 Mst1r Dgkd Ptprm Fabp2 Gpr142 Ahr Ece1 C14ORF39 Slc35c1 Stk17b Bdkrb1 Phactr4 Clec16a Nfatc4 Kcnc1 Pomc
Unk Pla2g2e Ssh2 Gpr33 Sned1 Prokr1 Zfp488 Ptprz1 Paqr6 Wscd2 C15ORF41 Arl11 Dap Pycr1 Atp2b3 Zfp219 Rsph6a Grm4 Hbegf Cd37 Chd7 Rpgrip1 Rasal3 Srpk3 Dido1
Fam117a Gprc5c Rps6ka5 Arap1 Tmem234 Tmem145 Scnm1 Kcnk10 Stmn2 H4c16 Asb2 Neurod1 Cep72 Lrrc32 Rad1 Slc22a4 LOC100507656 Zmiz1 Frs2 Tmem154 Slc9a3 Kitl Pepd Mesp2 C8ORF76
Lrch1 Ets1 Man2a2 Slc20a2 Slc4a4 Adamts12 Nfe2 Or51b6 Ptprr Prex2 Triobp Aff1 Gpr37l1 Bbs10 AMELY Reln Unc119b Kndc1 Dusp10 Them4 Cep76 Tjp2 Arhgap5 Pitpnm1 Celf4
Marchf4 Iglon5 Cbll1 St3gal2 KIAA2026 Impdh1 Pcdhgc3 Pla2g2f Acsbg1 Boc Mpp7 Srgap2 Cdc42ep4 Pax3 Fzd7 Foxa2 Strn3 H1f0 Hipk2 Kcna10 Casq2 Arhgap33 Astn2 Tfpi2 Pkp3
Fam107a Sphk2 Rims2 Wnt3 Rprd1b Prpf38b Cep295nl Kcnt1 Cnksr3 Cdc42bpa Etv4 Myod1 Cbln1 Patl1 Specc1 Ca4 Isx Timp4 Nbr1 Ptch1 Mybpc3 Atn1 Tmem177 Fundc2 Slc9a5
Dpf3 Dkk4 Asph Sos1 Ms4a13 Odf2 Lgr6 C15ORF27 Ppp6r2 Tex261 Tmem109 Sebox Calb2 Chn2 ZNF717 Apex2 Lhx1 Pelp1 Il16 Cd300a Hepacam Cbln3 Glipr1l2 Phc2 Lin7a
Mtus1 Card6 Strc Plxdc1 Ppp1r18 Nat8b-ps Arhgap31 Grin2c Sgcg Stx1b Cherp Htr1b Dnm3 Git2 Tmc8 Tnc Igf2bp2 MORC2 Mpzl1 Rgl3 Gfm2 Col18a1 Tcof1 Syvn1 Hcn4
Pcp2 Nherf1 Snai2 Smarcd2 Pax6 Gpr137c St8sia2 Rtel1 Lnx2 Zbtb46 Coro2b Snrk Limd1 Selenon Nfia Gja5 Trpc3 Alkbh4 Hk2 Btg1 Appl2 C1ORF21 Zfp36l1 Psd2 Fgf7
Prune2 Itpripl2 Selenom Opn3 Zic1 Pcsk6 Tor3a Ubn2 Celsr1 Cdh15 Elovl4 Rbm20 Khnyn Mmp24 Fshr Gpr63 Lgr4 Zfp641 Pcgf2 Gng13 Inpp5b Fam107b Tmem91 Six2 Foxh1
Smc1b Sec14l2 Rps6ka1 Galnt13 Pde5a Sox14 Rcor2 Lgi4 Hif3a Ptprb Pou5f1 Tbx10 Gdf10 Klf4 Stap2 Slc1a6 Vasn Syne1 Pcdhgb4 Cadm3 Sh2d1b1 Hcrtr2 Rnf43 Gata5 Ablim1
Rph3a

Down-regulated or lower (300):
Abcd1, Actr10, Adck1, Agl, Agpat4, Akap11, Akt1, Alg5, Amotl1, Anapc5, Angel2, Angptl3, Ap2m1, Apc, Arf5, Armcx2, Arvcf, Atg5, Atp1b4, Atp2b4, Atp5mf, Blvra, Bpgm, Bpifb6, Btrc,
C11ORF57, C11ORF73, C12ORF50, C15ORF57, C1galt1c1, C8ORF34, Cab39, Cacna1b, Cacna2d1, Capn7, Carmil3, Cbln2, Ccdc124, Cd200, Cdk4, Cdk9, Cdkn2c, Cela1, Cer1, Chd5, Chrm3, Chrna2, Chrna7, Chst1, Churc1,
Cmas, Cnn2, Col16a1, Col24a1, Col6a2, Copg2, Cox19, Cox4i1, Cox7a2, Cox7a2l, Cpa4, Cpne6, Cpsf2, Creg2, Crhbp, Crtac1, Csmd3, Csnk1e, Cyp51, Ddhd1, Ddx39a, Dkk3, Dnajc24, Dpysl2, Dpysl5,
Drc3, Dusp19, Dynll1, Eml2, Enah, Enpp5, Erbb4, Erh, Erlin1, Evl, Exosc5, F8, Fam50a, Fam98c, Fbxo25, Fcf1, Fcho1, Fcho2, Fdps, Frat1, Fstl5, Fto, Fzd6, Gabra3, Gabrg3,
Galns, Galntl6, Gan, Gfra1, Gjb3, Gng3, Gpc1, Gpx4, Grin3a, Gstm3, Gtpbp4, H2az1, Hdac11, Hdac3, Hmgb4, Hs6st2, Hsd17b11, Hsf4, Ica1l, Ids, Insyn2a, Ipo4, Irx3, Jam3, Keap1,
Kif1a, Mpp1, Klhdc8a, L1cam, Lin7b, Lmna, Lrrc7, Lta4h, Ly6h, Mapk11, Mapk8ip3, Marcksl1, Matk, Med11, Mest, Mmachc, Mospd3, Pfn2, Mrm2, Msl3, Mycbp2, Nap1l2, Nck2, Necab2, Neto1,
Nfrkb, Nme5, Nol12, Nol6, Nop56, Nova1, Nrp2, Nrsn1, Nsun2, Ntpcr, Obi1, Olfm2, Oprl1, Oscp1, Pafah1b2, Pak3, Pam, Pcdh11x, Pcdh19, Pcdh7, Pecr, Pfdn5, Pglyrp1, Pgrmc1, Pink1,
Pla2g6, Plcl1, Pld3, Plekhb2, Pnlip, Ppia, Ppp1r1a, Prkacb, Prmt1, Psma7, Ptprn, Rab27b, Ralyl, Rasa1, Rasgrf1, Rasgrf2, Rcc2, Rcn2, Rdx, Reep5, Rerg, Resp18, Rgs11, Rgs17, Rgs4,
Rhob, Riok2, Rnd2, Rnf180, Rnpep, Robo1, Rpap3, Rpl10, Rpl15, Rpl23, Rpl24, Rpl27a, Rpl35a, Rpl5, Rpl6, Rpl7a, Rpl8, Rps11, Rps16, Rps19, Rps21, Rps23, Rps28, Rps6, Rps8,
S100pbp, Scarb2, Sec61a2, Sem1, Sema3c, Senp7, Sgsm1, Shoc2, Slc17a6, Slc22a17, Slc25a11, Slc25a12, Slc6a7, Slc7a4, Smurf1, Snapc1, Snca, Sntg1, Sod1, Srp72, St3gal1, Stard3nl, Stard4, Stau2, Stmn1,
Stx16, Stxbp6, Sumo1, Swi5, Tbc1d14, Tcea2, Tceal6, Tceal9, Tctn3, Tdrd7, Tfcp2, Thap4, Tmeff1, Tmem126a, Tmem150a, Tmem179, Tmem183a, Tmem39a, Tmtc4, TNFRSF10A, Tnfrsf14, Tppp, Tra2b, Trerf1, Tro,
Trp53bp1, Tsn, Ttc3, Ttc7, Txndc12, Txndc5, Uchl1, Ugdh, Uqcrc1, Usp11, Vcp, Vgf, Vsnl1, Vstm2b, Wdr35, Wdr47, Wdr6, Wrnip1, Ylpm1, Zcchc12, Zdbf2, Zfyve16, ZNF483, ZNF773, Zswim6

Set: Crus 2
